Early embryonic cell, Umbilical cord
Homo sapiens, CellMarker 2.0

Papers: Mesenchymal stromal cells lower platelet activation and assist in platelet formation in vitro. JCI insight 2019 (PMID 31434805)
Tissue: Umbilical cord
Condition: normal

Marker genes (2):
- GD2: experiment (PMID 31434805)
- SSEA4: experiment (PMID 31434805)
